Female Infertility
Rattus norvegicus, Rat Genome Database disease ontology annotations

Diminished or absent ability of a female to achieve conception.

Identifier: DOID:9007456
Synonyms: Female Sterility; Female Subfertility; female sub-fertility; postpartum sterility
Parent terms: is a infertility
Child terms with annotated genes: oocyte/zygote/embryo maturation arrest 1 (2); oocyte/zygote/embryo maturation arrest 3 (2); oocyte/zygote/embryo maturation arrest 4 (1); oocyte/zygote/embryo maturation arrest 5 (1); oocyte/zygote/embryo maturation arrest 6 (2); oocyte/zygote/embryo maturation arrest 7 (1); oocyte/zygote/embryo maturation arrest 8 (1); oocyte/zygote/embryo maturation arrest 9 (1); oocyte/zygote/embryo maturation arrest 10 (1); oocyte/zygote/embryo maturation arrest 11 (1); oocyte/zygote/embryo maturation arrest 12 (1); oocyte/zygote/embryo maturation arrest 13 (1); oocyte/zygote/embryo maturation arrest 14 (1); oocyte/zygote/embryo maturation arrest 15 (1); oocyte/zygote/embryo maturation arrest 16 (1); oocyte/zygote/embryo maturation arrest 17 (1); oocyte/zygote/embryo maturation arrest 18 (1); oocyte/zygote/embryo maturation arrest 19 (1); oocyte/zygote/embryo maturation arrest 20 (1); oocyte/zygote/embryo maturation arrest 21 (1); oocyte/zygote/embryo maturation arrest 22 (1); oocyte/zygote/embryo maturation arrest 23 (1); oocyte/zygote/embryo maturation arrest 24 (1); oocyte/zygote/embryo maturation arrest 26 (1)
Evidence codes: IMP mutant phenotype; ISO sequence orthology

Genes annotated directly (50):
- Adipor1 (adiponectin receptor 1): ISO from CTD PMID:22265003
- Adipor2 (adiponectin receptor 2): ISO from CTD PMID:22265003
- Afp (alpha-fetoprotein): ISO PMID:12297623
- Ahr (aryl hydrocarbon receptor): ISO from CTD PMID:36029422
- Ar (androgen receptor): ISO from CTD PMID:23710174
- Bmal1 (basic helix-loop-helix ARNT like 1): ISO from CTD PMID:20200203
- Bsg (basigin): ISO PMID:9559645
- Cacna2d2 (calcium voltage-gated channel auxiliary subunit alpha2delta 2): ISO from CTD PMID:14660671
- Ccn2 (cellular communication network factor 2): ISO from CTD PMID:21868453
- Ccnb3 (cyclin B3): ISO from ClinVar PMID:37635245
- Cd9 (CD9 molecule): ISO PMID:10634790
- Cebpa (CCAAT/enhancer binding protein alpha): ISO from CTD PMID:21177758
- Cebpb (CCAAT/enhancer binding protein beta): ISO from CTD PMID:21177758
- Cenpf (centromere protein F): ISO from ClinVar PMID:40885416
- Cyp17a1 (cytochrome P450, family 17, subfamily a, polypeptide 1): ISO from CTD PMID:18645707
- Cyp19a1 (cytochrome P450, family 19, subfamily a, polypeptide 1): ISO from CTD PMID:14684609
- Dhfr (dihydrofolate reductase): ISO from CTD PMID:17519396
- Dnmt3b (DNA methyltransferase 3 beta): ISO from CTD PMID:34773530
- Esr1 (estrogen receptor 1): ISO from CTD PMID:23710174
- Esr2 (estrogen receptor 2): IMP PMID:28520870; ISO from CTD PMID:23710174
- Esr2em1Soar: IMP PMID:28520870
- Fancc (FA complementation group C): ISO PMID:8704201
- Fshb (follicle stimulating hormone subunit beta): ISO from CTD PMID:8220432
- Gstm1 (glutathione S-transferase mu 1): ISO PMID:25010410
- Hsp90ab1 (heat shock protein 90 alpha family class B member 1): ISO PMID:19022436
- Hspa5 (heat shock protein family A (Hsp70) member 5): ISO PMID:22143970
- Htra2 (HtrA serine peptidase 2): ISO PMID:22976834
- Itga2 (integrin subunit alpha 2): ISO PMID:19146775
- Lefty2 (Left-right determination factor 2): ISO PMID:10902804
- Lep (leptin): ISO from CTD PMID:22265003
- Lepr (leptin receptor): ISO from CTD PMID:22265003
- Lhb (luteinizing hormone subunit beta): ISO from CTD PMID:9457942
- Lif (LIF, interleukin 6 family cytokine): ISO from CTD PMID:23407384
- Mapk1 (mitogen activated protein kinase 1): ISO from CTD PMID:21177758
- Mapk3 (mitogen activated protein kinase 3): ISO from CTD PMID:21177758
- Mos (MOS proto-oncogene, serine/threonine kinase): ISO PMID:34779126
- Mthfr (methylenetetrahydrofolate reductase): ISO from CTD PMID:16679164
- Nasp (nuclear autoantigenic sperm protein): ISO PMID:19219058
- Nr1i2 (nuclear receptor subfamily 1, group I, member 2): ISO from CTD PMID:23710174
- Nr2f2 (nuclear receptor subfamily 2, group F, member 2): ISO from CTD PMID:17590085
- Nr5a2 (nuclear receptor subfamily 5, group A, member 2): ISO from CTD PMID:17409375
- Odad3 (outer dynein arm docking complex subunit 3): ISO from ClinVar PMID:25741868
- Pappa (pappalysin 1): ISO from CTD PMID:20130263
- Prl (prolactin): ISO from CTD PMID:19531635
- Proc (protein C, inactivator of coagulation factors Va and VIIIa): ISO PMID:24189967
- Rnf212b (ring finger protein 212B): ISO from ClinVar PMID:25741868
- Smo (smoothened, frizzled class receptor): ISO from CTD PMID:28560483
- Tle6 (TLE family member 6, subcortical maternal complex member): ISO from ClinVar PMID:25741868
- Tp53 (tumor protein p53): ISO from CTD PMID:22532853
- Tsc2 (TSC complex subunit 2): ISO PMID:25189766

Further genes annotated to more specific terms (22):
- Astl (astacin like metalloendopeptidase)
- Btg4 (BTG anti-proliferation factor 4)
- Cdc20 (cell division cycle 20)
- Chek1 (checkpoint kinase 1)
- Fbxo43 (F-box protein 43)
- Kpna7 (karyopherin subunit alpha 7)
- Mei1 (meiotic double-stranded break formation protein 1)
- Nlrp2 (NLR family pyrin domain containing 2)
- Nlrp5 (NLR family, pyrin domain containing 5)
- Pabpc1l (poly(A) binding protein, cytoplasmic 1-like)
- Padi6 (peptidyl arginine deiminase 6)
- Panx1 (Pannexin 1)
- Patl2 (PAT1 homolog 2)
- Rec114 (REC114 meiotic recombination protein)
- Trip13 (thyroid hormone receptor interactor 13)
- Tuba1c (tubulin, alpha 1C)
- Tuba4a (tubulin, alpha 4A)
- Wee2 (WEE2 oocyte meiosis inhibiting kinase)
- Zfp36l2 (zinc finger protein 36, C3H type-like 2)
- Zp1 (zona pellucida glycoprotein 1)
- Zp2 (zona pellucida glycoprotein 2)
- Zp3 (zona pellucida glycoprotein 3)
